Organism: Sus scrofa
Source: Gene Ontology annotations
Aspect: biological process
Evidence codes: IEA electronic annotation

Genes annotated directly (1):
- SLC4A3 (solute carrier family 4 member 3): involved in, IEA

GO term: pH reduction
Any process that reduces the internal pH of an organism, part of an organism or a cell, corresponding to an increase in hydrogen ion concentration.
Identifier: GO:0045851
Synonyms: acidification
Parent terms: is a regulation of pH
